GTPase regulator activity
Homo sapiens, Harmonizome dataset GO Molecular Function Annotations 2025

Modulates the rate of GTP hydrolysis by a GTPase. (Gene Ontology, GO_0030695)

Link: http://amigo.geneontology.org/amigo/term/GO:0030695
Set type: molecular function
Association: gene-molecular function associations from curated gene annotations
Measurement: association by literature curation

Genes (425):
ABR, ACAP2, ADAP1, ADAP2, ADGRB3, ADRA2A, ADRA2C, AGAP1, AGAP2, AGAP3, AGAP4, AGAP5, AGAP6, AGAP9, AKAP13, ALDH1A1, ALS2, ALS2CL, ANKRD27, ARAP1, ARAP2, ARAP3, ARF4, ARFGAP1, ARFGAP2,
ARFGAP3, ARFGEF1, ARFGEF2, ARHGAP1, ARHGAP10, ARHGAP11A, ARHGAP11B, ARHGAP12, ARHGAP15, ARHGAP17, ARHGAP18, ARHGAP19, ARHGAP20, ARHGAP21, ARHGAP22, ARHGAP23, ARHGAP24, ARHGAP25, ARHGAP26, ARHGAP27, ARHGAP28, ARHGAP29, ARHGAP30, ARHGAP31, ARHGAP32,
ARHGAP33, ARHGAP35, ARHGAP39, ARHGAP4, ARHGAP40, ARHGAP42, ARHGAP44, ARHGAP45, ARHGAP5, ARHGAP6, ARHGAP8, ARHGAP9, ARHGEF1, ARHGEF10, ARHGEF10L, ARHGEF11, ARHGEF12, ARHGEF15, ARHGEF16, ARHGEF17, ARHGEF18, ARHGEF19, ARHGEF2, ARHGEF25, ARHGEF28,
ARHGEF3, ARHGEF37, ARHGEF38, ARHGEF4, ARHGEF40, ARHGEF5, ARHGEF6, ARHGEF7, ARHGEF9, ARL2BP, ARRB1, ASAP1, ASAP2, ASAP3, BCR, BNIP2, C9orf72, CCDC88A, CCDC88C, CCZ1B, CDC42EP2, CDC42SE1, CHN1, CPEB2, CYTH1,
CYTH2, CYTH3, CYTH4, DEF6, DENND10, DENND1A, DENND1B, DENND1C, DENND2A, DENND2B, DENND2C, DENND2D, DENND3, DENND4A, DENND4B, DENND4C, DENND5A, DENND5B, DENND6A, DENND6B, DEPTOR, DIS3, DLC1, DNM1L, DNMBP,
DOCK1, DOCK10, DOCK11, DOCK2, DOCK3, DOCK4, DOCK5, DOCK6, DOCK7, DOCK8, DOCK9, DUT-AS1, ECT2, EEF1B2, EEF1D, EGF, EIF2B1, EIF2B2, EIF2B3, EIF2B4, EIF2B5, EIF5, ELMO1, ELMOD1, ELMOD2,
ELMOD3, EPS8L1, EPS8L2, EPS8L3, ERRFI1, EVI5, EVI5L, FAM13A, FAM13B, FARP1, FARP2, FBXL15, FGD1, FGD2, FGD3, FGD4, FGD5, FGD6, FLCN, FRMD7, GAPVD1, GCGR, GDI1, GIT1, GIT2,
GMIP, GNA13, GNAQ, GNB5, GPS1, GPS2, GPSM1, GPSM2, GRTP1, HACD3, HERC2, HPS1, HPS4, HTR2B, IPO5, IPO7, IQGAP1, IQGAP2, IQGAP3, IQSEC2, ITGB1BP1, ITSN1, JUN, KALRN, KIAA1755,
KNDC1, KRIT1, LAMTOR1, LAMTOR2, LAMTOR3, LAMTOR4, LAMTOR5, LARS1, LLGL1, LLGL2, LRRK2, MADD, MCF2, MCF2L, MCF2L2, MON1A, MPZ, MTSS2, MYCBP2, MYO9A, MYO9B, NCKAP1L, NF1, NGB, NGEF,
NPRL2, NRP1, NUCB1, NUCB2, NUDT19, OBSCN, OCRL, OPHN1, P2RY12, PCP2, PDE6D, PDGFRB, PGAM5, PLCB1, PLCD4, PLCE1, PLCG1, PLEKHG1, PLEKHG2, PLEKHG3, PLEKHG4, PLEKHG4B, PLEKHG5, PLEKHG6, PLXNB1,
PREB, PREX1, PREX2, PRPF38B, PTGES2, PTGIR, RAB3GAP1, RAB3GAP2, RAB3IL1, RAB3IP, RABGAP1, RABGAP1L, RABGEF1, RABIF, RACGAP1, RALGAPA1, RALGAPA2, RALGAPB, RALGDS, RALGPS1, RALGPS2, RANBP1, RANBP2, RANGAP1, RANGRF,
RAP1A, RAP1GAP, RAP1GAP2, RAP1GDS1, RAPGEF1, RAPGEF2, RAPGEF3, RAPGEF4, RAPGEF5, RAPGEF6, RAPGEFL1, RASA4, RASGEF1A, RASGEF1B, RASGEF1C, RASGRF1, RASGRF2, RASGRP1, RASGRP2, RASGRP3, RASGRP4, RCBTB2, RCC1, RCC1L, REPS1,
RGL2, RGL3, RGL4, RGPD1, RGPD2, RGPD3, RGPD4, RGPD5, RGPD8, RGS1, RGS10, RGS11, RGS12, RGS14, RGS16, RGS2, RGS20, RGS3, RGS5, RGS6, RGS7, RGS8, RGS9BP, RHOD, RHOF,
RHOH, RHOU, RIC1, RIC8A, RIC8B, RIMS1, RIN1, RIN2, RIN3, RINL, RTKN, RUNDC3A, SBF1, SBF2, SEC23A, SEC23B, SEC61B, SERGEF, SGSM1, SGSM2, SGSM3, SH3BP1, SH3BP4, SH3BP5, SH3BP5L,
SIPA1, SIPA1L1, SIPA1L2, SIPA1L3, SIRPA, SLC38A9, SLIT2, SMAP1, SMAP2, SMCR8, SOS1, SOS2, SPATA13, SRGAP1, SRGAP2, STARD13, STARD8, STXBP5, STXBP5L, SWAP70, SYDE1, SYDE2, SYNGAP1, TAGAP, TBC1D1,
TBC1D10A, TBC1D10B, TBC1D10C, TBC1D12, TBC1D13, TBC1D14, TBC1D15, TBC1D16, TBC1D17, TBC1D2, TBC1D20, TBC1D21, TBC1D22A, TBC1D22B, TBC1D25, TBC1D26, TBC1D2B, TBC1D3, TBC1D30, TBC1D3B, TBC1D3E, TBC1D3G, TBC1D3I, TBC1D3K, TBC1D3L,
TBC1D4, TBC1D5, TBC1D7, TBC1D8, TBC1D8B, TBC1D9, TBC1D9B, TBCD, TBCK, TBXA2R, THG1L, THY1, TIAM1, TIAM2, TNK2, TRIO, TSC2, USP6NL, VAV1, VAV2, VAV3, VPS9D1, WAS, WASL, WDR41
